Organism: Aspergillus nidulans FGSC A4
Source: Gene Ontology annotations
Aspect: biological process
Evidence codes: IEA electronic annotation

Genes annotated directly (1):
- aof2 (putative lysine-specific histone demethylase Aof2): involved in, IEA

GO term: mating-type locus imprinting
A genomic imprinting process in which a stable single-strand DNA lesion triggers programmed gene conversion at the mating-type locus, thereby restricting mating-type interconversion to one of the two sister chromatids during DNA replication.
Identifier: GO:0071515
Synonyms: genetic imprinting at mating-type locus; genomic imprinting at mating-type locus; mating type determination, imprinting
Parent terms: is a reproductive process in single-celled organism; part of mating type switching
